Organism: Homo sapiens
Source: Harmonizome dataset Pathway Commons Protein-Protein Interactions
Set type: interacting protein
Association: protein-protein associations from low-throughput or high-throughput protein-protein interaction data
Measurement: association by data aggregation

Genes (61):
- ANKHD1 (ankyrin repeat and KH domain containing 1)
- ANKRD17 (ankyrin repeat domain 17)
- ANKRD28 (ankyrin repeat domain 28)
- ARHGEF2 (Rho/Rac guanine nucleotide exchange factor 2)
- BAG2 (BAG cochaperone 2)
- C1QBP (complement C1q binding protein)
- CAD (carbamoyl-phosphate synthetase 2, aspartate transcarbamylase, and dihydroorotase)
- CALM1 (calmodulin 1)
- CHUK (component of inhibitor of nuclear factor kappa B kinase complex)
- CLTC (clathrin heavy chain)
- COPB2 (coat protein complex I subunit beta 2)
- CUL1 (cullin 1)
- EPRS1 (glutamyl-prolyl-tRNA synthetase 1)
- FBXW11 (F-box and WD repeat domain containing 11)
- HDAC4 (histone deacetylase 4)
- HDAC5 (histone deacetylase 5)
- HSP90AA1 (heat shock protein 90 alpha family class A member 1)
- HSP90AB1 (heat shock protein 90 alpha family class B member 1)
- HSPA1L (heat shock protein family A (Hsp70) member 1 like)
- HSPA5 (heat shock protein family A (Hsp70) member 5)
- HSPA8 (heat shock protein family A (Hsp70) member 8)
- HSPA9 (heat shock protein family A (Hsp70) member 9)
- IARS1 (isoleucyl-tRNA synthetase 1)
- IKBKB (inhibitor of nuclear factor kappa B kinase subunit beta)
- IKBKE (inhibitor of nuclear factor kappa B kinase subunit epsilon)
- IKBKG (inhibitor of nuclear factor kappa B kinase regulatory subunit gamma)
- IL1A (interleukin 1 alpha)
- JUP (junction plakoglobin)
- KBTBD7 (kelch repeat and BTB domain containing 7)
- KPNA3 (karyopherin subunit alpha 3)
- NCOR2 (nuclear receptor corepressor 2)
- NFKB1 (nuclear factor kappa B subunit 1)
- NFKB2 (nuclear factor kappa B subunit 2)
- NFKBIA (NFKB inhibitor alpha)
- NFKBIB (NFKB inhibitor beta)
- PPP6C (protein phosphatase 6 catalytic subunit)
- PPP6R1 (protein phosphatase 6 regulatory subunit 1)
- PPP6R2 (protein phosphatase 6 regulatory subunit 2)
- PPP6R3 (protein phosphatase 6 regulatory subunit 3)
- PRKDC (protein kinase, DNA-activated, catalytic subunit)
- PSMA5 (proteasome 20S subunit alpha 5)
- PSME3 (proteasome activator subunit 3)
- RARS1 (arginyl-tRNA synthetase 1)
- REL (REL proto-oncogene, NF-kB subunit)
- RELA (RELA proto-oncogene, NF-kB subunit)
- RELB (RELB proto-oncogene, NF-kB subunit)
- RUVBL2 (RuvB like AAA ATPase 2)
- SFPQ (splicing factor proline and glutamine rich)
- SKP1 (S-phase kinase associated protein 1)
- SPAG9 (sperm associated antigen 9)
- TANK (TRAF family member associated NFKB activator)
- TBK1 (TANK binding kinase 1)
- TIMM50 (translocase of inner mitochondrial membrane 50)
- TNIP1 (TNFAIP3 interacting protein 1)
- TNIP2 (TNFAIP3 interacting protein 2)
- TUBA3C (tubulin alpha 3c)
- TUBB (tubulin beta class I)
- TUBB4A (tubulin beta 4A class IVa)
- UACA (uveal autoantigen with coiled-coil domains and ankyrin repeats)
- UBC (ubiquitin C)
- VCP (valosin containing protein)

Gene set: NFKBIE
nuclear factor of kappa light polypeptide gene enhancer in B-cells inhibitor, epsilon. The protein encoded by this gene binds to components of NF-kappa-B, trapping the complex in the cytoplasm and preventing it from activating genes in the nucleus. Phosphorylation of the encoded protein targets it for destruction by the ubiquitin pathway, which activates NF-kappa-B by making it available to translocate to the nucleus. [provided by RefSeq, Sep 2011] (NCBI Entrez Gene Database, 4794)
Link: http://www.ncbi.nlm.nih.gov/gene/4794
